protein localization to spindle microtubule
Macaca mulatta, Gene Ontology annotations

A process in which a protein is transported to, or maintained in, a location within a spindle microtubule.

Identifier: GO:1902889
Synonyms: protein localisation in spindle microtubule; protein localisation to spindle microtubule; protein localization in spindle microtubule
Parent terms: is a protein localization to microtubule
Child terms with annotated genes: protein localization to astral microtubule (1)
Aspect: biological process
Evidence codes: IEA electronic annotation

Genes annotated directly (1):
- HNRNPU (heterogeneous nuclear ribonucleoprotein U): involved in, IEA

Further genes annotated to more specific terms (1):
MAPRE1
